Organism: Homo sapiens
Source: Comparative Toxicogenomics Database

Marker or mechanism genes (50):
- ABCA1 (ATP binding cassette subfamily A member 1): PMID 21245421
- ABCB1 (ATP binding cassette subfamily B member 1): PMID 16950614
- ABCC1 (ATP binding cassette subfamily C member 1 (ABCC1 blood group)): PMID 20864405
- ALOX12 (arachidonate 12-lipoxygenase, 12S type): PMID 20864405
- ATF3 (activating transcription factor 3): PMID 17686523
- AURKA (aurora kinase A): PMID 20864405
- CACNA1H (calcium voltage-gated channel subunit alpha1 H): PMID 30552955
- CASP9 (caspase 9): PMID 20864405
- CDKN2A (cyclin dependent kinase inhibitor 2A): PMID 23872714
- CPT1C (carnitine palmitoyltransferase 1C): PMID 20864405
- CSF3 (colony stimulating factor 3): PMID 9740541
- CTLA4 (cytotoxic T-lymphocyte associated protein 4): PMID 21228734
- CYP2C8 (cytochrome P450 family 2 subfamily C member 8): PMID 27736846
- DAPK1 (death associated protein kinase 1): PMID 23872714
- DPYD (dihydropyrimidine dehydrogenase): PMID 20864405
- DYNC1I1 (dynein cytoplasmic 1 intermediate chain 1): PMID 21228734
- ERCC1 (ERCC excision repair 1, endonuclease non-catalytic subunit): PMID 20979931
- ERCC3 (ERCC excision repair 3, TFIIH core complex helicase subunit): PMID 20864405
- ERCC4 (ERCC excision repair 4, endonuclease catalytic subunit): PMID 20864405
- GAN (gigaxonin): PMID 19398414
- GFAP (glial fibrillary acidic protein): PMID 10447555
- GJB3 (gap junction protein beta 3): PMID 11309368
- GJE1 (gap junction protein epsilon 1): PMID 21228734
- GLI1 (GLI family zinc finger 1): PMID 20864405
- GSTP1 (glutathione S-transferase pi 1): PMID 20979931
- ICAM1 (intercellular adhesion molecule 1): PMID 21245421
- IGF1R (insulin like growth factor 1 receptor): PMID 20864405
- JUN (Jun proto-oncogene, AP-1 transcription factor subunit): PMID 17686523
- MBL2 (mannose binding lectin 2): PMID 20864405
- MKI67 (marker of proliferation Ki-67): PMID 20864405
- MMP3 (matrix metallopeptidase 3): PMID 18754875
- MYO5A (myosin VA): PMID 20864405
- MYOT (myotilin): PMID 15111675
- NEFH (neurofilament heavy chain): PMID 10447555
- NGF (nerve growth factor): PMID 15319252
- NPY (neuropeptide Y): PMID 17686523
- PMP22 (peripheral myelin protein 22): PMID 12427913, 20739560
- PNPLA6 (patatin like domain 6, lysophospholipase): PMID 20188121
- PPARD (peroxisome proliferator activated receptor delta): PMID 20864405, 21245421
- PRKCE (protein kinase C epsilon): PMID 20726883
- PSMB1 (proteasome 20S subunit beta 1): PMID 21228734
- RHOBTB2 (Rho related BTB domain containing 2): PMID 20864405
- SERPINB2 (serpin family B member 2): PMID 21245421
- SLC12A6 (solute carrier family 12 member 6): PMID 21245421
- SOD2 (superoxide dismutase 2): PMID 20864405
- SOX8 (SRY-box transcription factor 8): PMID 20864405
- TCF4 (transcription factor 4): PMID 21228734
- TNFRSF10A (TNF receptor superfamily member 10a): PMID 19652058
- UCHL1 (ubiquitin C-terminal hydrolase L1): PMID 16797537
- XK (X-linked Kx blood group antigen, Kell and VPS13A binding protein): PMID 11761473

Therapeutic target genes (3):
- CACNA1B (calcium voltage-gated channel subunit alpha1 B): PMID 22891239
- IGF1 (insulin like growth factor 1): PMID 8866126, 9452187
- IL6 (interleukin 6): PMID 18270703

Disease: Peripheral Nervous System Diseases
Identifier: MESH:D010523
